TG(22:1(13Z)/22:5(7Z,10Z,13Z,16Z,19Z)/22:2(13Z,16Z))
Homo sapiens, Harmonizome dataset HMDB Metabolites of Enzymes

Link: http://www.hmdb.ca/metabolites/HMDB51874
Set type: metabolite
Association: protein-metabolite associations by manual literature curation
Measurement: association by literature curation

Genes (34):
- LIPA (lipase A, lysosomal acid type)
- CPT2 (carnitine palmitoyltransferase 2)
- APOA5 (apolipoprotein A5)
- PNPLA4 (patatin like domain 4, phospholipase and triacylglycerol lipase)
- MOGAT1 (monoacylglycerol O-acyltransferase 1)
- CETP (cholesteryl ester transfer protein)
- APOA4 (apolipoprotein A4)
- LIPG (lipase G, endothelial type)
- LIPE (lipase E, hormone sensitive type)
- MOGAT2 (monoacylglycerol O-acyltransferase 2)
- SLC27A1 (solute carrier family 27 member 1)
- LIPC (lipase C, hepatic type)
- APOE (apolipoprotein E)
- CEL (carboxyl ester lipase)
- APOA1 (apolipoprotein A1)
- MTTP (microsomal triglyceride transfer protein)
- P4HB (prolyl 4-hydroxylase subunit beta)
- CD36 (CD36 molecule (CD36 blood group))
- PNLIPRP1 (pancreatic lipase related protein 1)
- CPT1A (carnitine palmitoyltransferase 1A)
- PNLIP (pancreatic lipase)
- APOC3 (apolipoprotein C3)
- DGAT2 (diacylglycerol O-acyltransferase 2)
- MOGAT3 (monoacylglycerol O-acyltransferase 3)
- PNLIPRP2 (pancreatic lipase related protein 2 (gene/pseudogene))
- CPT1B (carnitine palmitoyltransferase 1B)
- CES1 (carboxylesterase 1)
- DGAT1 (diacylglycerol O-acyltransferase 1)
- LPL (lipoprotein lipase)
- PNPLA3 (patatin like domain 3, 1-acylglycerol-3-phosphate O-acyltransferase)
- MGLL (monoglyceride lipase)
- LIPF (lipase F, gastric type)
- APOB (apolipoprotein B)
- PLB1 (phospholipase B1)
